Organism: Homo sapiens
Source: Harmonizome dataset Pathway Commons Protein-Protein Interactions
Set type: interacting protein
Association: protein-protein associations from low-throughput or high-throughput protein-protein interaction data
Measurement: association by data aggregation

Genes (45):
ARL2 ATP5F1B BSG CIAPIN1 COX17 CYC1 DNAJA1 DNAJA2 FBLN1 HADHB ICAM1 ILF3 MAIP1 MAP7D1 MGST3 NDUFAF4 NME2 NME2P1 NPM1 NRF1 PEX3 PFDN1 PFDN2 PFDN5 PFDN6
PHGDH RAB5B RHBDD2 RHOT2 RPL10L RRAS2 SENP3 SON STX7 SURF1 TBCD TIMM10 TIMM13 TIMM50 TIMM8A TIMM8B TIMM9 TUBB4B VBP1 VDAC3

Gene set: CHCHD4
coiled-coil-helix-coiled-coil-helix domain containing 4. CHCHD4, a component of human mitochondria, belongs to a protein family whose members share 6 highly conserved cysteine residues constituting a -CXC-CX(9)C-CX(9)C- motif in the C terminus (Hofmann et al., 2005 [PubMed 16185709]).[supplied by OMIM, Mar 2008] (NCBI Entrez Gene Database, 131474)
Link: http://www.ncbi.nlm.nih.gov/gene/131474
